# resistance to chemicals: decreased (miconazole)

Organism: Candida albicans SC5314
Source: Candida Genome Database phenotype annotations

Genes whose perturbation gives this phenotype (18):
- AGE3 (Age3p): null, homozygous diploid, classical genetics PMID:20700541
- BST1: null, homozygous diploid, classical genetics PMID:27708385
- CAALFM_C208100WA (uncharacterized protein): overexpression, homozygous diploid, classical genetics PMID:23620174
- CDR1 (ATP-binding cassette multidrug transporter): null, homozygous diploid, classical genetics, null mutant lacks tolerance at 37 deg, unlike other efflux gene mutants PMID:38983116; reduction of function, heterozygous diploid, classical genetics, D327N, D327A, D1026N, D1026A, and D327N/D1026N mutations lead to severely impaired ATPase activity a PMID:17144665; reduction of function, heterozygous diploid, classical genetics PMID:15381123
- CMP1 (calcineurin catalytic subunit A): null, homozygous diploid, classical genetics, null mutant lacks tolerance at both 30 deg and 37 deg PMID:38983116
- CNB1 (calcineurin regulatory subunit B): null, homozygous diploid, classical genetics, null mutant lacks tolerance at both 30 deg and 37 deg PMID:38983116
- CYR1 (adenylate cyclase): null, homozygous diploid, classical genetics, drug sensitivity of the mutant is enhanced by MDL-12330A and partially rescued by cAMP PMID:14506030
- EFG1 (KilA-N domain-containing central transcriptional regulator EFG1): null, homozygous diploid, classical genetics, efg1 sessile cells showed increased sensitivity to miconazole (BEC50 =0.1 mM) as compared to sessile PMID:22422573
- ENO1 (phosphopyruvate hydratase): null, homozygous diploid, classical genetics PMID:23812815
- GPI19 (phosphatidylinositol N-acetylglucosaminyltransferase): repressible, heterozygous diploid, classical genetics, repressive conditions PMID:20576690
- HAP2 (Hap2p): null, homozygous diploid, classical genetics PMID:40937141
- HSP90 (Hsp90 family chaperone): repressible, homozygous diploid, classical genetics, Inhibition of HSP90 decreases both tolerance and resistance at both 30 deg and 37 deg PMID:38983116
- LCB4 (sphinganine kinase): null, heterozygous diploid, classical genetics PMID:22354293
- MNN10 (alpha-1,6-mannosyltransferase): null, homozygous diploid, classical genetics PMID:27144456
- NSG2: null, homozygous diploid, classical genetics PMID:29515531
- SMF12 (divalent metal ion transporter): null, homozygous diploid, classical genetics PMID:38380913
- SRV2 (adenylate cyclase-binding protein): null, homozygous diploid, classical genetics PMID:14506030
- TOP2 (DNA topoisomerase 2): overexpression, aneuploid, classical genetics PMID:20223895

Parent terms: is a resistance to chemicals: decreased
